Organism: Canis lupus familiaris
Source: Gene Ontology annotations
Aspect: biological process
Evidence codes: IEA electronic annotation

Genes annotated directly (3):
- FFAR2 (free fatty acid receptor 2): involved in, IEA
- LBP (lipopolysaccharide binding protein): involved in, IEA
- SYK (spleen associated tyrosine kinase): involved in, IEA

Further genes annotated to more specific terms (23):
AP3B1, CD14, CHUK, ECSIT, IRAK1, IRAK2, IRF3, LY96, MYD88, NFKBIA, OAS1, PIK3AP1, PRKCE, RAB11FIP2, RELA, RIPK2, S100A14, TIRAP, TLR2, TLR4, TLR5, TNIP2, TRIL

GO term: cell surface pattern recognition receptor signaling pathway
The series of molecular signals initiated by a ligand binding to a cell surface pattern recognition receptor (PRR). PRRs bind pathogen-associated molecular pattern (PAMPs), structures conserved among microbial species.
Identifier: GO:0002752
Synonyms: cell surface PAMP receptor signaling pathway; cell surface pathogen receptor signaling pathway; cell surface pattern recognition receptor signalling pathway; cell surface PRR signaling pathway
Parent terms: is a innate immune response activating cell surface receptor signaling pathway; is a pattern recognition receptor signaling pathway
Child terms with annotated genes: cell surface toll-like receptor signaling pathway (23)
